Organism: Mus musculus
Source: miEAA, GO Annotations indirect mature

microRNAs (12):
mmu-miR-340-5p, mmu-miR-717, mmu-miR-3097-3p, mmu-miR-135b-5p, mmu-miR-378a-3p, mmu-miR-362-3p, mmu-miR-3087-3p, mmu-miR-135a-5p, mmu-miR-329-3p, mmu-miR-466g, mmu-miR-3473b, mmu-miR-3470b

microRNA set: amine metabolic process (GO:0009308)
